Gene list: Transglut N
Species: Homo sapiens
Database: Enrichr library Pfam Domains 2019
Set type: genes whose proteins contain a domain or belong to a family
Resource: https://pfam.xfam.org/

Genes (9):
- EPB42 (erythrocyte membrane protein band 4.2)
- F13A1 (coagulation factor XIII A chain)
- TGM1 (transglutaminase 1)
- TGM2 (transglutaminase 2)
- TGM3 (transglutaminase 3)
- TGM4 (transglutaminase 4)
- TGM5 (transglutaminase 5)
- TGM6 (transglutaminase 6)
- TGM7 (transglutaminase 7)
